Organism: Arabidopsis thaliana
Source: Plant Cistrome DAP-seq (O'Malley et al. 2016)
Assay: DAP-seq on native, methylated leaf genomic DNA
Peaks: 9128
Target rule: peak summit from 1,000 bp upstream to 200 bp downstream of the gene start

Genes with a peak near their start (2344):
AT2G21570, TAF4, ASL9, AT5G63130, AT3G12915, PHT4;3, PLDP2, iqd17, AT4G15650, AT4G34555, AT5G07572, AT3G01360, AT3G24929, AT5G41614, AT2G40130, AT1G72530, GER1, emb1187, AT4G03580, AT1G49590, AT2G37510, TAO1, AT1G70030, AT4G34670, AT1G06240,
AT5G50423, AT2G02148, APO2, AT4G27875, AT1G32375, AT4G16630, AT1G19170, AT2G33420, MEE39, AT5G13950, AT1G66060, AT3G26550, MEE25, MCM3, AT2G23070, CYP709B1, AT1G54050, AT1G15320, GA20OX4, AT5G20180, UAH, AT5G17340, RDR6, GCP2, AT2G01260,
AT3G32180, AT4G27250, AT1G36070, AT2G20250, SNF7.1, ABCG30, AT3G24700, PK1, ALN, BZIP60, AT5G11970, AT3G26616, AT5G49200, MBD6, AT4G36791, AT5G40520, HAG2, AT5G10745, AT3G06670, SmD3, AT2G17975, PHYC, AT3G30235, AT4G30490, AT4G39986,
AT5G58880, MGT4, AT3G13150, AT4G35870, AT2G03320, PTI1-4, AT3G09040, PTR2, AT5G16130, AT1G48912, AT3G22470, TOP3A, AT3G15420, SNRK2.2, HMT2, RGLG3, WTF1, AT1G52800, TIP1;3, TAF4B, GYRA, GNL1, MYR2, AT3G03890, AT2G27505,
CCB3, AT3G61800, AT5G54920, AT5G46810, AT3G50373, PIA1, AT3G18880, PUT4, AT3G44330, AT5G47530, bHLH121, AT5G46915, Tic20-I, AT5G39240, AT3G27900, AT5G44690, AT1G74929, IMPA-2, TOPP6, PR1, AT5G23600, TCL1, AT2G30720, AT1G66070, AT3G29130,
AT1G62045, IAA19, HSFA1E, AT5G15950, ATSERAT3;1, PAO1, PRORP1, MIR399a, ARP, FRS7, DER2.1, AT5G18250, AT2G31271, XTH14, AT1G06830, AT1G69340, AT2G38010, AT1G12250, AT1G80510, AT4G17620, SCPL49, CHUP1, AT5G47740, AT1G22460, IRT1,
AT1G07270, AT5G02510, AT2G46890, NRT1.8, LST8-2, AT2G30460, AT1G12030, LCR56, AT5G49540, GGT1, AT3G10440, AT2G45500, AT4G00525, ABCB16, AT1G32930, ZIP8, AILP1, AT1G19110, AT3G61678, AT3G07273, AT5G23840, AT1G61240, AT5G40700, TXR1, AT3G61962,
AT2G04650, AT1G08790, AT5G49640, AT2G33960, AT3G46750, AT2G29770, AT5G45020, ITPK4, NAC006, AT5G04120, AT4G29970, HSBP, GATA14, RABB1C, AT2G44798, AT3G51510, AT2G16595, AT1G35320, AT1G77620, emb2170, AT3G57010, LIF2, SAG18, RRP4, AT2G33815,
AT1G58090, AT4G32350, AT3G22421, TIN1, AT5G22140, AT3G58600, CDC48, AT2G32580, AT5G25475, WAKL5, AT4G18375, AT5G23590, GRP14, AT5G56670, AT3G06620, WIN2, AT4G10400, AT4G14385, SSP, MIR158a, AT3G04780, AT1G73600, AT3G25233, AT1G55630, AT1G66310,
AT5G38030, AT3G54470, AT1G56085, MUB2, AT1G20940, AT1G21327, AT3G04760, AT1G80950, AT4G35130, ARR3, AGL97, PUB23, AT5G09445, AT5G44065, AT3G54450, ARI15, AT5G64500, CAF1, AT1G01660, AT2G27630, AT4G33490, AT5G04350, AT5G60963, ALDH10A9, AT5G05365,
ARF6, CK1, AT5G53540, AT4G11770, AT5G07152, BAG1, AT2G42390, AT3G58310, EXPA2, AT2G36980, AT3G27220, AT3G10116, GONST2, AT3G27880, AT2G21930, AT3G56220, AT4G11750, AT1G32020, AT5G49015, AT1G72620, AT4G01023, AT5G08200, SPX4, AT4G20920, AT5G24830,
AT4G31760, AT4G20310, AT1G65720, AT1G28640, NOP10, AT3G23390, RPL3P, CIP4.1, EMB1873, GH9B11, ELF4-L1, IGPD, AT2G22425, AT1G12470, AT3G19310, PIN1AT, SNOR30, MEE49, AT4G33905, ERF1, AT5G66985, AT3G15410, AT1G03920, AT2G43140, AT3G60070,
AT4G18220, CPSUFE, AT4G15640, AT1G17500, AT3G13030, AT1G13970, AT4G26180, AT1G70790, BSMT1, AT2G46190, RLK902, AT1G28510, AT3G11310, AT3G29638, AT5G47490, AT4G33720, MGD2, AT4G20420, AT1G23770, MBD10, AT2G34380, AT1G52110, AT3G52565, AT5G01320, AT1G46696,
AT5G47860, AT5G18330, AT3G14205, PRL, AT1G60370, AT4G00893, AT3G42150, TCX2, AT2G38640, AT2G36140, XCT, AT3G20978, TCP1, TBL2, AT4G18380, AT2G28940, ABCC5, GATA10, COX15, AT1G50410, AT2G36632, SDG40, AT1G26100, ACA4, AT4G01040,
AT3G58300, AT5G56920, PQL3, AT4G34220, AT4G36945, AT3G09500, DWA1, AT3G57062, AT1G27710, AT3G57980, SDHAF2, AT3G04480, FBA2, AT3G49550, AT5G53360, AT5G61310, AT5G59600, MIR846, PLDALPHA2, AT3G51980, PTP1, AT3G17460, AT3G30730, AT2G20050, AT5G20170,
HPL1, PAC1, AT2G33260, AT3G43420, MAPKKK17, AT5G19590, SUFE2, ENO1, AT3G20230, IPP2, AT5G25580, MEE3, PFA-DSP3, AT1G68180, AT3G18790, AT1G63660, AT4G15020, AT2G15560, SLD2, HYP1, AT1G14680, AT3G02700, AT5G06260, AT2G35310, AT2G02510,
AT5G49500, AT1G37113, AT5G63120, AT1G15825, ECR1, SRG3, CTEXP, AT5G41850, TPPH, AT2G24390, AT4G31450, CRY2, AT1G76570, AT4G26280, AT1G44542, AT5G42770, AT3G48800, AT1G23140, SDP1-LIKE, AT4G13600, AT3G50910, AT4G35905, AT1G10120, AT1G69280, SOT17,
AT2G33710, AT2G18270, MIR172d, AT2G38500, AT1G52790, AT3G13223, AT4G27980, AT3G24180, AT3G09030, SQE6, AT3G25970, CYCA1;1, AT1G23610, AT2G02590, GALK, AT1G49700, AT4G29250, AT1G74250, MIOX5, AT1G15385, AT5G46130, TOM20-3, AT4G26980, UMAMIT38, TIL2,
AT4G35880, AT3G02840, EDA5, AT1G60095, UPS2, AT4G30240, EMB1444, WRKY55, AT1G72645, AT2G31945, AT4G27050, AT1G71730, AT3G26760, BGLU11, AT3G14280, AT3G20240, YSL4, ZAT7, AT4G38900, AT1G17780, AT1G59725, AT5G01440, ROC5, AT1G77138, AT1G45165,
MYB12, AT5G23930, AT3G26880, AT4G03260, AT3G44810, PEX3-1, DAR3, CRSH, AT4G16640, AT4G37409, AT1G79120, AT1G23640, AMT1;5, SYP61, AT1G23650, AT1G71850, AT5G23850, AT4G33370, AIP3, HEMB1, FC1, ANK1, U2AF35B, AT5G19630, AT5G05795,
AT1G26400, AT5G38750, CaS, AT3G02640, TBL45, AT2G15710, EXPB3, AT4G03965, NP2, AT5G63085, SAR1, AT2G40640, AT1G57613, AT5G57700, ATL2, AT1G77570, AT5G11480, AT1G61415, AT5G49152, AT5G41860, PCME, AT4G24370, AT1G20540, AT5G12010, AGO4,
AT3G57460, AT2G46200, AT1G61320, AT4G35030, AT1G12805, CYP79F1, LOH1, AT1G18550, AT1G05562, AT5G65570, AT3G12850, AT2G23755, AT2G24380, VPS15, ARFB1A, AT4G20350, AT1G65230, APC2, AT3G04184, AT4G23970, AT1G53030, AT5G64541, AT1G33680, NRPB8A, SYP72,
AT5G53048, PGK, AT1G22140, LBD24, AT3G01170, KCR1, WDR55, AT1G70430, AT3G57570, AT5G20190, AHP3, AT4G15680, IMS2, AT5G20885, EPR1, AT3G50020, WRKY25, AT4G05270, AT1G30430, UBC17, CYCD3;2, AT1G20810, AT3G10415, AT3G59210, CDS2,
AT4G22610, PLC5, AT4G28480, ATKDSA2, GC4, AT3G46666, PRA1.A2, AT3G24000, AT5G33806, SKL2, MIR778, AT3G16840, TMT2, AT3G42148, AT5G39430, EXO70A2, AT1G48730, AT4G31060, SK32, ABCA7, AT2G46915, AT1G68680, AT5G64160, TBL18, AT5G01365,
AT3G15640, AT1G75620, MIR447a, AT2G41945, AT3G53440, AT3G03170, AT3G47130, AT4G02840, AT3G09360, AT5G06890, LZF1, AT1G23110, AT3G53580, AT5G37460, CP33, AT1G33900, AT5G20120, GolS3, AT3G25240, EDR2, RIP4, AT3G07710, AT4G36580, NHL8, AT4G32060,
AT3G12590, AT1G20460, JAZ8, AT3G53310, AT3G19300, LUL3, AT5G40860, AT2G32050, AT1G17930, AT3G27555, ERF1-3, AT5G04347, AT5G02080, AT2G14660, AT5G21130, AT5G51110, AT2G24780, LBD35, AT1G71530, AT4G18372, RHD4, ACS10, AT3G15090, AT3G44840, AT1G61990,
AT3G01572, U2B'', PP2C74, NRAMP2, AT3G56830, UBP24, AT2G16594, AT1G74456, AT2G40230, SAR1B, NRPE7, AT2G36053, AT4G14490, CBL2, AT3G05430, AT4G19520, AT1G14070, AT5G38920, AT3G19970, EDA35, NPC4, AT1G18170, AT3G26750, EIF2 ALPHA, SLAH4,
ACR4, ARAD2, AT4G14240, AT1G08900, AT4G24175, AT4G07675, FBA8, AT3G11285, AT3G59290, AT1G19160, AT3G31430, AT3G17540, AT3G05500, AT3G01810, AT2G22110, HAT3.1, AT5G59270, LCR15, AT2G25500, AT5G40855, AT1G56630, AT5G37890, XYLT, AT4G05310, NRPB7,
AT1G60070, CRF4, AT4G30790, CIPK15, AT1G71060, AT5G56452, AT1G72480, SHA1, AT3G03070, AT1G50080, AT1G04850, AT1G50110, AT5G54820, SCPL12, ELF4-L4, RPS2, EML3, AT5G55980, AT3G10200, AT4G16695, NAC062, HTB11, LCR17, AT5G42120, AT5G64690,
AT3G49970, MAC5A, NUDT24, AT1G18770, AT1G64100, PPC2, AT5G44050, MIR827, AT3G08750, AT1G73920, SPP, CCA1, PHP, NDC1, AT5G55830, AT4G33666, AT5G66940, AT5G16860, AT3G45540, AT5G42405, AT2G24370, AT4G17410, AT1G16916, ARLA1B, AT2G40270,
ATP5, AT4G00585, AT1G67930, AT3G18210, TPP, AT2G34740, LFY, GolS6, SYNC1, AT4G01170, AT1G71520, AT4G26795, AT4G33770, ATG18C, AT1G67350, AT4G24430, COR314-TM2, AT4G18080, BFT, AT3G50210, UGT76E12, AT4G17850, AT1G70360, AT2G24020, PSAT1,
AT1G08410, AT3G49055, AT3G62560, TUB2, AT5G35604, AT3G09340, AT5G45490, QSOX2, ECA4, AT4G28430, AT4G19470, AT4G17960, KPHMT1, AT1G27090, AT5G49210, AT4G11170, AT5G48835, PUT2, AT3G19780, SMP2, HD2B, AT5G52080, AT5G03440, AT3G30230, AT3G53740,
AT4G01210, AT5G09620, AT1G55700, PHR1, AT2G32840, AT2G29070, SAUR68, SAUR20, AT5G39410, AT5G05985, RHS19, AT4G22860, UCC1, GUS2, AT1G12460, AT4G13110, RABA1b, AT1G05350, AT2G17140, AT2G30530, EMB2247, GLE1, AT5G11080, FKBP15-1, AT2G38350,
SEOa, BSK8, AT1G12938, AT5G55210, ILL1, OPT9, AT1G72070, AT5G38396, AT5G61540, MIR835, IDH2, AT1G34050, AT1G55200, AT3G16510, AT4G13030, BXL2, AT3G52570, AT1G24320, AT2G46787, AT4G09120, AT2G40800, CUL2, AT2G46060, AT1G20225, DGK2,
AT3G60410, AT1G18980, AT5G15940, SCRL22, AT5G45280, AT3G24068, LFR, TOC132, CRTISO, AT2G21440, MLP34, AT3G28430, AT4G03250, AT5G44960, VSP2, AT4G38340, UGT84A3, AT5G06670, NF-YB11, AT1G54880, AT2G44320, AT2G38180, AT5G61360, ERD5, PAP6,
AT2G24510, AT4G21630, DSS1(V), NDA2, AT1G64370, ATP-PRT1, AT5G37170, AT2G28430, SPL14, AT1G34770, AT1G61310, RNS1, AT1G23600, SYP81, AT2G15110, AT1G18773, TTA2, MIR157c, AT5G03430, SRC2, AT1G78930, ESC, AT5G60080, AT5G42610, PPa2,
AT5G51780, AT2G22650, AT3G20980, AT1G19060, AT3G21790, XTH19, AT1G01130, AT4G14500, AT4G04360, ZW18, CCS52A2, AT4G23470, AT3G58320, AT5G16800, AT5G56440, AT1G22630, AT5G66970, RLK, AT2G37700, AT4G00872, AT5G62820, AT4G06688, AT5G26990, AT1G69730, AT2G36670,
AT2G14830, BGAL12, AT5G19970, AT2G20590, CDC48B, AT4G37250, AT5G04320, AT5G64710, ROL5, PCS2, AT3G06840, PDLP3, CLPB3, AT4G26010, AT1G48040, AT3G09480, MIR162a, SIRANBP, AT5G53140, AT5G54095, AT2G28790, RTM3, FAP3, CRD1, rps15ae,
AT2G22120, AT5G32613, GLU2, AT1G28240, AT1G73580, AT1G61400, NEDD1, AT1G31240, KNATM, AT2G27160, AT2G29360, CID7, AT1G29140, AT4G17390, ATTRX4, AT1G06900, AT3G06330, NF-YA7, PUB17, AT5G54010, LAC13, THA2, AT3G57630, AT3G46850, AT4G27435,
AT5G47980, APK4, AT5G51030, AT1G75210, AT3G32960, AT3G48570, AT1G60750, AT1G66190, UTR1, AT2G45250, AT3G59910, AT3G16190, DYT1, MT1B, AT4G09360, AT1G35183, AT1G71370, AT1G76520, B120, AT5G60700, AT4G15670, MES16, AT5G47890, OPT2, AT1G29370,
AT5G44720, LOH2, CYP705A18, AT3G02330, AT3G24830, AT1G22610, PUP4, UREG, NRPB10, ANNAT3, AT3G25210, AT1G78995, AT1G67780, SAG12, AT2G17160, AT1G76830, AT3G54625, AT1G23280, CNGC12, AT1G68670, AT3G20365, EMB1586, AT3G18779, AT5G16410, AT3G09870,
DGK4, RPS5A, AT1G25550, AT3G15800, CPK14, PR5K, AT5G09995, CYP704A2, SAUR28, AT1G31950, AT5G15948, AT4G27700, AT3G47120, MEF14, BRCC36B, scpl37, AT1G32630, SPX1, XPL1, AT2G11891, EXPA8, AT1G13050, AT5G55800, AT5G14370, FYPP3,
AT3G62940, AT1G78840, AT1G66450, AT4G12760, AT1G69520, AT2G06020, TBL42, AT3G51730, AT5G59610, AT5G47190, ATG3, AT4G03565, GSR 1, GFAT, NF-YB12, AT3G20362, AT2G17710, AT5G67510, AT4G10815, AT5G51270, AT5G66600, ERD3, AT3G19035, MAD2, HST,
AT2G22660, AT2G39860, AT4G32920, AT3G22350, HB-7, AT1G79480, SPD1, CKA3, LCR84, RTFL4, LEA18, AT1G71020, AT3G63320, AT2G33970, AT4G02220, AT1G13880, AT1G66300, NTL, AT3G20620, AT5G41320, AT3G53220, AT1G34070, AT2G45060, AT3G29070, AT1G26580,
NOI, AT3G63510, AT3G58540, AT5G66052, AT1G78790, AT1G04090, AT3G10900, AT5G55510, AT5G09910, AT1G29350, ARI1, AT1G30455, AT1G30910, MYB1, AT3G13120, AT4G29360, AT5G02502, AT1G17860, AT1G29580, AT4G01575, RLP45, ML3, AT3G11630, AT3G17998, AT2G21920,
AT5G01130, AT5G18320, GR-RBP5, AT3G14390, AT2G36355, AT4G30650, AT1G15240, AT1G16350, AT3G26730, AT4G09520, NUDT16, RER1B, PS1, AT2G43180, AT3G44510, AT3G62080, AtLEA4-1, AT3G15430, APC4, AT1G79090, AT5G41265, NRT2.4, AT2G02050, TGG3, AT4G05430,
MLH1, CXE5, M17, AT5G37670, AT3G22670, ZKT, AT5G13720, AT5G40670, YUC1, AT1G36095, SAUL1, TRM9, AT3G01430, AT5G51730, AT4G17990, SAL1, IMS1, ATLIG4, RHA1B, AT3G48830, GS1, AT4G31441, AT3G26430, AT1G12810, PAE2,
AT5G41120, AT3G58110, AT5G16420, AT3G44090, XRCC2, AT5G43455, FH, AT2G42020, AT2G04280, AT1G08005, AT5G38390, LIN2, AT1G29180, OPR2, AAE14, AT1G19690, AT4G39050, UCC2, NF-YB4, AT4G28440, AT2G17695, AT4G39290, AT1G18410, ECT5, AT1G69510,
AT2G28440, AT3G16712, DGK3, AT3G45900, AT5G06265, AT3G10195, AT5G41380, PAP19, MTM2, AT2G17360, AT2G43255, PRA1.G1, AT5G18550, AT3G23470, AT2G22030, AT2G46910, TRH1, AT3G23700, AT5G56570, AT1G26200, AT3G61180, FIP1, AT4G14305, AT4G19180, AT4G10730,
AT1G30470, AT5G22150, AT5G28220, AT1G34060, AT2G01160, COL3, EML1, AGD6, AT3G27860, AT2G29820, PFA-DSP4, AT5G43450, PAP28, AT1G80880, AT5G62580, STZ, AT5G60710, CRK12, AT4G15660, AT3G13845, PGSIP2, AT4G02540, CCX4, AT5G39471, AT2G43720,
TERT, LHCA1, AT4G14530, MLS, AT4G37170, AT1G70209, AT5G37920, AT3G10860, AT4G38980, AT2G37050, TDX, AT1G47495, AT3G28956, AT1G48650, AT3G03080, EDA30, PER1, AT4G15885, AT3G53960, AT3G25720, AT4G31130, AT3G44006, AT4G23000, KCS17, RTFL7,
AT1G13910, AT1G54840, AT3G02650, HAM1, AT1G54320, RFO1, AT5G14600, ABC4, LHCA4, AT1G05894, CYP89A3, AT1G74730, AT5G05640, AT4G09750, AT1G49015, AT3G03790, ALA3, AT1G63100, AT1G34360, AT2G37880, EBS, DGD2, EMB2024, ACHT3, RPA,
AT1G55680, AT4G18740, PAP2, AT4G34330, AT1G17450, AT4G10160, AT5G07710, AT3G24820, TCP12, AT5G10340, AT1G62181, GLN1;4, AT2G39610, AT3G46950, AT4G23460, CYSA, AT2G43460, AT4G32130, AT4G33540, SPHK1, LACS6, AT4G09940, AT5G65900, AT5G67540, AT1G61780,
AT3G12880, AGL105, AT5G03330, AT4G13580, AT1G29520, PRR9, NAC083, AT2G39790, AT1G67890, PRXR1, AT1G48550, AT1G61700, AT1G17160, AT4G16155, AT2G45540, MIOX4, AT1G55750, AT1G78730, MMT, AT1G66475, LpxD2, AT1G31940, AT4G38060, AT2G17150, ABCC1,
MT3, AT2G21550, AT4G33660, AT2G46120, AT4G21895, Pol{lambda}, PAPS2, AT1G16930, AT5G51630, YUC5, AT5G36230, EXPB1, AT4G26240, AT5G66820, NRPB2, AT3G53840, CEG, SEC1A, AT4G14170, AT2G09795, MIR172e, AT3G17270, ECH2, APT5, AG,
NF-YA10, AT4G10740, AT5G65760, AT3G61111, AT5G14430, AT5G51740, INDH, AT3G60790, AT1G70000, AT3G61260, NF-YB3, BT3, PUP9, CYP86B1, TET5, AT2G01275, AT1G16480, XTH28, PDF2, AT1G22850, AT4G29990, PP2C5, AT1G21010, AT1G05510, AT1G11480,
TIP, AT1G51550, AT2G38740, AGT2, AT3G11770, AT3G13672, AT4G11440, AT5G10020, TET10, AT3G45660, AT2G28620, ABCI19, AT4G15890, RLK1, AGD11, PAP17, AT2G31560, HMG, AT4G03610, RBP45A, SYP124, MUR1, AT5G38314, AT3G06760, SPL1,
PSAD-2, AT5G55270, AT5G11290, AT4G35750, AT5G65615, AT3G04250, AT3G57060, AT4G27790, AT3G60075, AT5G54300, CDKB2;2, AT3G12860, PSAH-1, AT3G53775, AT5G44040, UBP20, AT4G18090, AT1G15120, AZG1, AT4G37230, AT1G12490, AT2G41360, AT3G01311, AT1G75200, AT3G28958,
AT1G13920, AT5G25080, AT3G28570, CAD1, AT5G38270, YLMG2, AT4G03220, ATG8F, TGA3, AT4G37235, AT1G14710, XIG, AT5G56160, AT3G11280, AT1G71000, AT1G65483, DGAT2, RD21B, AT5G56120, AT5G64010, AT5G56400, bHLH39, PHS1, STY8, VAL3,
AT5G53310, AT1G07520, AT5G37570, AT2G31010, AT1G30880, AT1G08710, UCH3, AT4G30040, RLP3, ADT6, AT2G22610, TED4, AT5G54890, AT3G01010, AT5G49530, AT1G74453, AT4G15160, AT4G15053, AT5G02505, AT2G34190, SDE5, MGP1, AT2G18240, AT2G31490, UBP8,
AT5G37790, AT5G35230, SAUR27, AT5G64505, GATA6, MIR319a, AT4G30570, AT3G18870, CNGC4, TAS2, SIGF, AT4G02720, BAT1, URE, AT4G16650, CDC48C, AT4G14390, AT5G49380, AFR, AT3G13880, AT1G61790, CNBT1, AT1G05520, AT3G23600, AT1G03650,
AT1G29380, ATSPO11-1, FLA20, AT1G75170, FKBP12, AT5G54090, AT2G46490, NRPB9B, AT3G01705, AT2G22590, AT4G00280, AT2G37420, MIR403, MAKR5, SIP1;2, AT5G24050, PRPL28, ACT2, AT3G55860, MAB1, EIF4B2, AT1G23830, AT1G09245, AT5G20580, PPX1,
AT1G46554, AT5G18940, AT5G22890, AT5G64735, AT5G61100, AT4G01865, AT3G22040, AT3G53980, AT5G42370, AT5G65495, ETFBETA, AT2G02370, AT3G02120, AT3G01313, AT1G33910, c-NAD-MDH3, AT3G51280, AT5G39380, AT4G32700, AT4G14330, EYE, AT1G48580, AT1G05291, AT4G26820, AT3G53470,
OTP81, AT5G52882, AT2G01060, GAUT13, AT5G51170, AT1G04030, AT1G05040, ZIP7, AT5G37740, SOB5, TAS1C, AT1G68300, AT4G28703, ACLA-3, AT2G19350, AT5G11490, ELF4-L2, EDR1, AT3G49307, THE1, AT5G09450, AT1G10780, AT5G37430, RAP2.2, AT4G15953,
AT5G51590, CDG1, AT1G74330, ENODL10, AT3G19800, AGP22, AT3G20280, FPS2, AT1G01760, GSTU22, AT4G12065, AT3G50860, SYTA, AT1G53635, AT2G17320, AT4G13505, AT4G02715, AT5G24070, ZPR3, AT1G79100, ADK, AT1G74220, AT2G37000, AT3G53830, NUDX23,
AT5G08360, AT5G10010, AT5G41250, AT3G02250, ARF16, AGL75, AT5G28150, AT5G37420, AT3G51075, LGT5, MBD4, AT3G55750, FCLY, RABB1a, SUVH1, AT4G22850, NBS1, UPS1, AT2G31710, AT5G18750, WRNEXO, ER, AT1G24360, AT5G25500, Fes1A,
CDS5, MAPKKK21, AT1G16825, AT2G30000, ARFB1C, KUP3, GLB3, AT5G67150, AT4G29490, AT5G02615, AT4G31240, KNU, EICBP.B, AT4G17453, HCEF1, CYP72A9, UPL6, AT3G22183, ECT7, AT3G25030, BCAT-2, AT5G11620, AT1G16430, AT5G65340, AT1G27530,
AT5G51570, AT3G02460, PROPEP2, AT1G51440, AT5G05790, CIPK23, AT1G34042, CHL-CPN10, AT4G03505, AT1G61860, ENOC, AT2G04900, NADK2, AT1G60340, CSD3, AT5G23710, RAP74, AT3G50845, AMT2, AT1G34041, CB5-E, AT3G46600, AT5G40810, AT1G76350, AT5G16610,
AT4G09850, NUDT8, CRF8, AT2G17650, AT2G17170, GAMMA-VPE, AT5G53045, TT1, RPA1A, AT3G23900, AT2G23530, AT2G18910, AT2G45910, TGG2, AT4G31440, RLP55, RECQL2, SPR1, VRN2, SNX2b, NF-YC9, AT5G11600, STIPL1, ADH1, PPCK2,
AT3G03610, LUH, AT5G47430, ESK1, AT5G57570, PEPC1, AT5G62900, AT1G54020, AT4G16790, RCI3, RABG3A, AT2G20210, AT4G00500, AT1G64235, AT5G09443, AT1G14640, AT1G76640, PUP12, AAT, AT2G41710, AT1G33415, AT5G36228, ECT6, AT4G00520, AT1G21738,
AT1G67170, AT2G25510, DCAF1, AT1G80500, CPK21, BRD4, AT3G52870, AT1G32950, AT1G04000, BPM5, AT5G18090, AT3G11780, AT5G18190, AT4G08330, AT2G22620, AT1G56080, AT4G19045, LYM3, MC8, AT4G11355, AT5G56325, AT2G43300, AT3G01400, AT5G47435, AT2G36145,
AT5G50990, AT1G70505, AT5G14210, AT3G49740, AT5G35740, UDG4, PRXQ, AT4G29110, AT1G18420, AT2G35470, GDH3, AT1G52870, CYS1, AT5G18015, AT1G01770, AT1G31910, AT3G05425, AT3G06019, PLA2-BETA, SYP41, AT5G04045, AT3G25200, AT3G45230, RAB1A, GAUT4,
AT1G62310, EMB3111, RL2, SEP2, TET14, AT1G12800, AT5G61400, SWEET1, MIR842, NF-YA5, AT4G38290, UP6, EMB2107, SCRL23, SPA2, AT5G59850, AT1G54530, AT3G04210, AT3G05540, AT2G41790, AT5G28690, UMAMIT43-psi, CIB5, AT5G60964, SMAP2,
AT1G15150, AT3G23950, PP2-B1, UCNL, AT3G48060, DER1, CDC45, AT1G12830, GLIP6, CYP705A6, AT4G37225, AT3G28190, AT4G26005, LCR53, AT1G30290, AT5G02890, AT5G15802, AT1G26771, AT1G24420, AT3G25099, DIN4, IMPA-4, AT4G19430, STE1, AT3G08680,
AT5G54375, AT2G35140, AT4G22840, AT1G13460, AT2G15500, AT5G59170, AT1G20790, AT2G32235, PECT1, AT2G01023, COR413IM1, AT5G51650, AT4G18440, AT4G09950, AT3G49520, AT2G43310, AT1G51380, ROPGEF8, AT3G48820, ANNAT8, AT4G37175, AT3G09850, ADF10, AREB3, AT3G22980,
ATRZ-1A, AT4G26620, FAAH, DABB1, AT5G11250, AT3G01980, PDF1A, AT2G36261, TMT3, AT2G02520, AT3G16740, FRS3, AT2G32520, SCAR2, AT3G43110, AT2G31005, RBL1, FEY, LAF1, AT3G51720, AT5G08391, AT2G21110, AT2G33090, VDAC2, AT4G26670,
CHX3, AT1G23410, AT1G62250, LOX5, AT1G04770, bZIP5, AT3G61680, AT3G51940, ETP1, AT5G03445, ATML1, MUTE, AT4G26960, PRA1.A3, AT5G13030, CAT9, YSL2, AT3G45285, ARR15, AT4G37180, AT5G18590, AT4G29420, AT4G02405, AT5G03030, AT5G18730,
AT2G43990, MGDC, AT1G71740, AT5G26290, AT1G30920, AT5G53150, BZO2H1, AT5G44970, AT1G06149, AT5G53910, AT5G54910, PP2CG1, AT3G43432, AT5G07730, GATA20, AT5G12100, AGO9, VLN2, scpl23, AT5G45560, SNRK2.3, AT1G32010, AT2G03630, ROPGEF9, AT5G13760,
AT1G19070, AT3G25790, G6PD4, CCS, GLIP2, AT1G67620, HBP5, AT2G39690, AT1G58235, AT5G03420, PCL1, AT5G05070, IDN2, AT1G45236, AT3G26010, AT3G01030, AT5G16453, AT2G24140, AT3G48810, AT5G04910, NADP-ME3, AT3G52240, AT2G37195, AT2G22400, AT4G29370,
AT1G14270, AT1G52860, PATL2, AT3G15395, DUR3, AT1G67540, AT5G56940, AT3G02910, SBH1, AT4G02485, AHA10, AT3G08990, RIC5, CPK17, RPL27AB, CYP96A8, KUP5, AT1G23460, AT5G05570, AT1G22885, AT4G18870, FTSH12, AT1G54790, AT1G21395, AT4G20290,
AT5G36190, AT5G57210, AT5G17460, AT5G38820, AT3G13600, AT1G71410, AT1G27550, AT5G16960, RALFL2, AT3G14710, FMN/FHY, AT4G02210, AT1G27695, AT1G22470, AT3G58900, CIPK19, AT1G01230, MCC1, MIND, ASN3, TTN10, RBCS3B, MIR870, AHBP-1B, CPL2,
AT1G19660, AT3G12870, AT4G34500, AT3G57780, HTB4, AAH, AT4G18110, AT5G62730, AT4G12600, AT1G30800, MEF20, VPS26B, AT1G34480, AT5G66050, AT2G18465, AT4G38010, AT2G33760, AT1G08040, AT1G20040, AT4G15840, AT3G59160, AT3G04485, AT1G13360, AT2G28400, AT5G26800,
ENT7, AT4G37560, AT5G48550, AT3G55870, AT1G23690, AT2G35480, TUB7, AT1G02630, ATHAL3B, AT1G17150, HTA7, AT3G50170, AT1G79130, JAG, AT2G24250, AT5G24460, AT1G72840, ARA12, MIR156g, CRT1a, AT5G47970, AT1G19200, BZIP28, YSL7, ATOEP16-2,
UGT73D1, AT5G37667, AT3G01570, AT5G25300, AT5G54210, EMB2217, AT1G57690, SBI1, AT3G28620, PFD3, PCR11, P58IPK, AT3G21910, AT5G05960, AT5G24840, AT1G74370, BAM1, AT1G78990, AT4G36850, ELF4, ABCI11, AT4G02725, AT3G09975, AT4G09840, FLA18,
AT5G39030, AT3G02070, AT5G37410, AT4G37090, AT3G09860, OTP43, AT4G39520, AT1G16445, A/N-InvB, AT1G13200, AT5G63690, AAP8, AT4G35410, AT5G42825, AT3G60080, AT5G20670, PSAE-2, ABCC2, VLN5, AT2G07362, STK, AT3G46990, AT2G38660, AT2G13272, AT2G33006,
AT5G55400, AT5G50140, AT3G49744, AT3G16560, AT4G26730, EB1C, AT5G21125, pBRP2, AT3G58920, ATSPS4F, AT3G11470, SIGE, ACR6, AT5G51440, AT5G43460, AT3G19910, AT2G07290, SEC22, AT5G54630, AT1G48390, AT3G07480, AT5G42060, AGD4, AT2G43450, AT4G19880,
AT5G41390, AT3G24513, AT5G04920, RLK4, HDA08, AT2G12977, YDA, AT3G02645, RABG3B, AT1G07070, AT2G18245, AT5G14650, AT4G31110, NIT4, JR1, AT2G22100, AT5G37270, AT1G03670, FLD, AT4G15715, AT2G37840, AT1G76290, AT2G46930, AT3G44755, TOPP8,
NAM, NFD4, PPD5, PDCB5, AT1G52780, AT4G11985, SIR, BMY3, AT1G16740, PGIP2, AT3G54440, AT3G03240, AT1G56350, LHCB4.1, AT1G44780, AT4G27090, SBT1.3, DR4, AT3G16160, AT2G44000, AT5G50136, ABCG17, AT4G39810, DHS, HRS1,
AT3G62930, AT5G52330, AT5G09300, PRA1.H, AT5G63070, AT3G05675, KPL, AT4G02610, AT3G10430, AT4G36640, AT2G38646, AT3G13224, AT3G47590, AT1G30515, AT4G18100, NOXY2, MTR4, AT4G16710, DET3, AT5G23650, DUT1, COBL6, AT4G12070, AT1G04945, mSFC1,
AT4G33500, AMT1;4, AT1G15230, HVA22F, ftsh3, LSH10, AT4G34360, OPT1, AT1G02480, AT2G01610, UCC3, AT1G02391, AT3G60540, WRKY43, AT4G38120, AT5G44220, AT1G49475, AT3G06830, STN8, BLH6, MIR395e, PI4K GAMMA 7, INT3, AT4G04972, AT5G23640,
AT1G19210, FLP1, TIM23-2, ML5, AT5G48440, AT3G22580, AT3G48030, AT2G25560, AT4G03570, AT1G23120, AT3G27550, AT1G01570, AT3G61810, AT5G37840, AUF1, AT5G16590, AT5G58490, BUD2, AT2G46170, SUVH4, AT5G61390, HDR, DHS2, AT5G67390, GEX2,
GAUT12, AT2G29830, OTP82, AT1G30300, AT5G38570, AT1G30070, FANCM, WRKY9, AT1G03960, KMS2, AT5G26250, AT4G12590, MED31, AT4G18930, AT3G27230, MIR169f, AT5G56710, AT1G26773, AT1G70600, AT3G57680, GPP1, AT5G67050, AT1G09680, SR30, FAP2,
AT1G22860, RAD23A, AT2G21250, AT3G11800, FAH2, SGR2, CPK13, PMEI5, AT5G24593, AT2G40081, AT1G79190, AT1G45234, SMO2-2, AT1G01540, AtATG18a, AT4G16670, J8, MIR395f, AT5G66070, AT5G46871, AT2G20740, AT1G45160, DEG15, AT1G80130, AT1G30830,
SCL5, AT3G03570, GT-1, CPSF160, UBP10, RPS10, AT1G70350, SEC, AT3G49540, CUL1, TRP1, AT2G19270, CYP88A3, SEC8, AT4G13840, UBP7, AT5G21005, AT5G52901, ALDH10A8

Regulon: AT1G49560 binding targets
Family: G2like
Product: Homeodomain-like superfamily protein
GEO sample: GSM1925293
